Organism: Homo sapiens
Source: Harmonizome dataset Rummagene Transcription Factor Associations 2026
Set type: transcription factor
Association: gene-transcription factor associations from automated text-mining of biomedical literature
Measurement: association by text-mining

Genes (21):
- HOXC9 (homeobox C9)
- HOXB3 (homeobox B3)
- HOXC5 (homeobox C5)
- HOXD10 (homeobox D10)
- HOXB6 (homeobox B6)
- HOXB7 (homeobox B7)
- HOXC8 (homeobox C8)
- HOXB4 (homeobox B4)
- HOXC12 (homeobox C12)
- HOXD1 (homeobox D1)
- HOXD12 (homeobox D12)
- HOXD13 (homeobox D13)
- HOXC4 (homeobox C4)
- HOXB9 (homeobox B9)
- HOXC11 (homeobox C11)
- HOXC13 (homeobox C13)
- HOXC10 (homeobox C10)
- HOXB5 (homeobox B5)
- HOXB8 (homeobox B8)
- HOXD11 (homeobox D11)
- HOXC6 (homeobox C6)

Gene set: PMC11272123-aging-16-206008-s001.pdf-0-HOXB2_HOXB2
Study: PMC11272123
